Organism: Homo sapiens
Source: ChEA3 tissue library, osteoblast
Content: genes co-expressed with the factor in samples of this tissue

Co-expressed genes (300):
KMT2E, FCHSD2, FBXO11, RAB30, FHIP2A, NCOR1, NHS, TJP1, BRAF, MAP1A, CFAP97, STRN, BRD10, KLHL27, SOS1, NIPBL, LPP, TRIP11, TAF1, MYO1E, VPS36, ZNF621, ZNF449, MON2, CPEB2,
AKAP11, MYO1B, UFL1, XPR1, USP48, SMIM14, TMEM43, ZC2HC1A, CLIC4, KCTD3, IL13RA1, PEAK1, MIA3, SNX30, SPOPL, RALGAPB, ETAA1, ZMYM4, SCAF8, BICRAL, ATXN7, MARF1, HNRNPA1P49, TRAPPC11, SGMS2,
NCOA2, ASH1L, CEP290, RABGEF1, BPTF, LATS1, BIVM-ERCC5, GOLM2, RSPRY1, ARHGAP35, ZKSCAN1, NBPF1, EEA1, TMEM131, ARB2A, TTC3, PTP4A2, SENP6, DOCK5, TPP2, PAN3, ZMYND11, RCOR3, NAALADL2, ELK4,
BCLAF3, URI1, LMBR1, CCDC6, TAB3, MPDZ, FNBP4, NF1, RBAK, ZNF12, CALM2P2, ARHGAP32, MBNL1, SNTB1, AFF4, ANKRD12, FKTN, ROCK1, CILK1, WIPF2, RANBP9, CAMSAP2, GON4L, BACE1, ASXL2,
ZXDB, GLG1, PRKAA1, ZNF841, GTF2A1, DCAF17, DPY19L3, RIMKLB, CAMK2D, YAP1, LCA5, HSPA8P15, SEC31A, PRR16, ZDHHC21, LRP11, ZNF135, ZNF25, UBE4A, CMTR2, LPGAT1, MINDY2, ZKSCAN8, FEM1B, PHLPP2,
TASOR, SP1, CRYZP1, MAP4K5, DDX6, BMPR2, ZNF800, KLF12, GOLGB1, HOOK3, ANKRD50, EFR3A, SCYL2, CREB1, ENG, SGPP1, SPIN1, WNK1, TRAK1, FGF14, BTBD7, CTTNBP2NL, RP3-382I10.7, ZNF329, NFAT5,
GNAQ, ENTPD5, ATMIN, ZNF33A, RBM26, USP24, SMC5, ZNF423, ARMCX2, MYSM1, MYO9A, IRAK4, CCNT2, TDRD3, YTHDF3, DNAH10OS, STAM2, PFN1P2, ZBTB1, PRDM15, PCDHGB2, BMS1P1, CGGBP1, SOCS5, LRRC37A16P,
NAPEPLD, LMO7, DGKH, DNAJC10, AAK1, RAPGEF2, USF3, RPL23AP64, USP34, ITSN2, GLT8D1, MYOF, TAOK1, PPM1A, TMCC1, GABPA, PHF20L1, TMF1, TMED10, MORC3, VWA8, LONP2, DZIP1L, VCAN, SIDT2,
OSMR, DUSP18, NPHP3, RP11-504P24.3, LRRC71, MAN1A2, HGSNAT, CNOT4, KRIT1, ENDOD1, ZNF148, ATP11B, SETX, CLCC1, NHLRC2, ZHX1, USP47, SS18, LIMA1, ZFHX4, RPRD2, DSTYK, EGR3, SOBP, ZYG11B,
TTC28, ULK2, CCDC80, ARHGEF12, FBXL3, GNG12, ZNF883, SLC30A9, ZNF655, ACOX2, UBN2, FNBP1, PHKB, ADAM10, RP11-511H9.3, FOXJ2, UBP1, MAML2, RNF139, INO80D, ZNF441, TRAPPC8, RHBDD1, UGDH, NEMF,
MTDH, ATF7, CASD1, RPS6KA3, GPR135, SLC66A3, UBXN2B, HECTD1, ALPK2, KDM1B, KIF3A, SEC24B, NKTR, KIFAP3, ATRX, AP1G1, PDZD8, SCFD1, PRRC1, LARP1B, UGGT1, HCFC2, EBF1, ZBED5, KIAA0232,
EXOC5, TULP3, SETD7, EHBP1, XRN1, NIN, NFX1, SPIRE1, ARFGEF1, ESYT2, HYCC2, CXXC5, PPP3CB, FBN1, ZNF491, PYGO1, PIGK, GSK3B, CDH11, RAB2B, PCDHGB5, EBLN2, SH3YL1, FER, SERAC1

Transcription factor: PRDM16 (PR/SET domain 16)
